GO term: eukaryotic initiation factor 4G binding
Species: Bos taurus
Database: Gene Ontology annotations
Description: Binding to eukaryotic initiation factor 4G, a polypeptide factor involved in the initiation of ribosome-mediated translation.
Identifier: GO:0031370
Synonyms: eIF4G binding
Parent terms: is a translation initiation factor binding
Aspect: molecular function
Evidence codes: ISS sequence or structural similarity

Genes annotated directly (1):
- EIF4E (eukaryotic translation initiation factor 4E): enables, ISS
